Organism: Homo sapiens
Source: Harmonizome dataset Pathway Commons Protein-Protein Interactions
Set type: interacting protein
Association: protein-protein associations from low-throughput or high-throughput protein-protein interaction data
Measurement: association by data aggregation

Genes (533):
RPS10, RPAP2, RNPS1, SLC25A5, HMGB1, HSPA1B, UBALD1, CERS1, TMEM161A, IPO8, PGRMC1, EAF1, SCO2, ACSL1, NUP93, FANCD2, SNRPA, DYNC1I2, USP49, MYBBP1A, MED25, CSE1L, DICER1, POLR2F, NOLC1,
PYCR2, SUMO2, ACIN1, RAD23B, HERC2, DPM1, PPIL1, CDC23, AP3B1, CCAR1, TRIM28, YWHAE, CLASP1, YKT6, SNRNP35, PIP, CLU, GDPD1, PRPF31, PPIG, HLA-C, AFF4, HCFC1, APMAP, SSBP1,
HOXC9, MED7, HAUS7, RBM39, HNRNPF, TRIP13, DNAJB12, RAB11A, IPO4, AIFM1, RAB8A, UBR5, POLR2J, SMC3, MOGS, STN1, RPS28, NOL8, SCAMP3, LRRC59, PHGDH, SNAP29, LPCAT1, RDH11, SMN2,
LDHB, CCNC, ZMAT5, SCFD1, SRI, TOPBP1, TNPO1, PHYHIP, PTBP3, MED26, AHCTF1, FLYWCH1, EEF1A1, NOP58, DDB1, TAF1, HOXB9, SPTLC1, RBFOX2, RPL30, MED30, CCNT2, PTGES2, CDK8, DDX31,
CSTF1, RPS11, MYL6, FAF2, RABAC1, HSD17B12, DHRS7, SACM1L, BAG2, PRP4K, PLS3, DDX3X, GSTP1, CCDC59, POLR2A, LSM2, RFC3, GNL3L, ESYT1, TRMT112, FIP1L1, POLR2E, WRNIP1, HADHA, NLRX1,
TAF6, ANAPC5, ELL3, CHD9, ACSL3, MED31, HDAC6, TERF2, MED27, DYNC1LI2, PRKDC, IPO7, CTPS1, UNC45A, DDX39B, ATAD3B, DDX50, POLR2K, SEC16A, GIPC1, RPN1, BCL7C, CPSF6, CLCC1, MYH10,
FBL, DDX20, ZNF768, CDK2, B3GNT1, MED20, ACAD8, RAB7A, HNRNPA1, MED29, RAB4A, CDK11B, RTN4, P3H1, NIPSNAP1, TBC1D15, COL1A1, ZCCHC10, CLPTM1, ANAPC2, DNAJA1, MED12, SRP19, DYNC1LI1, RECQL5,
ATR, SRSF3, APP, HOXC8, NONO, TAF4, DHRS7B, ATP5F1A, TRIP11, SKA3, HEATR1, KLHDC2, HSPD1, TM9SF4, ELOB, YWHAG, GNPAT, GPN3, BET1, DYNLL2, EIF4A1, MED16, TUBA1A, UPF1, TIMM50,
MED6, PTBP1, RPL38, PRKAR2A, TRAP1, COPB1, ESS2, MYL12A, NUP205, SMC1A, RANGAP1, CMSS1, ASF1A, CNOT12, RPRD1A, TOMM70, STT3A, MED28, THOC2, SPAG5, MED11, TAF7, SPTLC2, UBB, MED4,
TAF3, TTN, MED21, ACSL4, ANAPC10, MZT2B, HACD3, THOC7, DDX21, MTX1, POLR2H, TFRC, TXN, RPL3, EMD, NUP210, CLPB, THRA, XPO1, CFL1, MARK2, COPA, YIPF1, CAD, POLR2D,
HSPA8, NCLN, CTDP1, RPS14, ARRB2, TUBA1C, AUP1, SLC3A2, NDUFS2, CAPRIN1, U2SURP, NACA, KPNA4, KANSL3, MARCKS, HMMR, FDFT1, PSMC6, PRPF19, ZBTB9, ESYT2, VAT1, RPS7, TNRC6C, SERPINE1,
LMNA, COPB2, AKAP8L, MON2, TRAFD1, CDK9, GTSE1, NUP155, ATP1A1, PPP6C, NDUFS3, TARDBP, MSX1, GATAD2A, HUWE1, C1orf35, SNTA1, POLR2I, HOXA9, YME1L1, RBX1, MED15, TRIP4, MED22, MED13L,
TUFM, DDOST, PRC1, VCP, SLC25A3, SEPTIN9, GPAT4, YWHAB, SSRP1, MED23, KLF16, RAN, NOC4L, SEC61A1, WDR48, ATAD3A, CUL2, KPNA2, CAMSAP3, HIKESHI, YWHAZ, TFCP2, NEFM, MED18, RAB5C,
TAF8, RUVBL1, LETM1, NPM1, CCT4, HSPA9, ANXA2, H1-4, RAB2A, SNRPE, TCOF1, DCD, NOMO1, DHCR7, CPSF1, RAB6A, VAC14, ARL1, MED10, ATP5PB, TBP, TAF9, BACH1, ARFGEF2, EXOC4,
RAB23, GOLGA2, SNX3, RNPC3, HNRNPM, TP53, ELL2, DYNC1H1, ARFGEF1, SRPRB, IPO5, TAF15, CIP2A, XPO5, PPT1, TMLHE, OSBPL8, AZGP1, FAR1, EAF2, RPL11, RAI14, DDX52, APOD, ZNF281,
HM13, ARPC2, FBXW7, FIS1, WDR41, MED9, AGPS, ALYREF, RSL1D1, POLR2C, RER1, BCAS2, SLC7A5, TAF13, SEC24B, MSH6, ATP2B4, RAE1, LMAN2, TIA1, PGRMC2, ELOC, MAP7D2, ATP1B3, SNRPD1,
CCT3, HECTD1, EPHX1, COX5B, STT3B, RCBTB1, SEC22B, SF3B5, ATP5F1B, RAB1A, MAZ, BCAP31, ATP5PO, RPL14, RAB10, MDN1, PDCD7, DNAJC9, NOP56, TF, SRP68, TMX1, TAF2, MED1, RPS4X,
SMARCA5, MED14, LENG1, ASH2L, TMED9, SMC4, TAF4B, ERC1, TMPO, MKI67, RAB8B, SUCLA2, DNAJA2, SACK1D, ALDH3A2, EPAS1, ATP5F1C, COMT, ARCN1, RAB14, TNPO2, TIMM44, TAF10, IER3IP1, CCNT1,
LRPPRC, TUBB4B, GLUD1, SMARCB1, POLR2L, DNM2, HSP90AA1, RPL35A, AFG3L2, PDCD6, SRP72, PEX14, PRMT1, PNN, CLPX, LMBR1, GFAP, UBE3C, NCOR1, POLR2G, CEP55, CANX, TBCD, AFF1, TTI1,
CYB5R3, DAZAP1, NUP50, YWHAQ, TMED10, ATP2A2, TUBB, CDK19, HAX1, CDC42, CYP51A1, ZC3H13, PGAM5, GCN1, UBTF, DIMT1, ANAPC1, MED17, DES, LUC7L3, ACTR1A, MTDH, RPS19BP1, ARL8B, TAF5,
MED19, H1-3, MED24, POLR2B, HSPB3, UPF2, CELF2, RAB5B, DNALI1, PTOV1, ELL, PTPN1, MSANTD4, RPS27, TOR1AIP1, TUBA1B, ABL1, P4HB, HSPA1L, RAC3, TADA2A, HEY1, NSDHL, TRIM33, LSM14A,
COA5, NUMA1, MED13, RDH13, PIKFYVE, SCCPDH, CHAF1A, TAF11

Gene list: MED8
mediator complex subunit 8. This gene encodes a protein component of the mediator complex, which aids in transcriptional activation through interaction with RNA polymerase II and gene-specific transcription factors. The encoded protein may also function in ubiquitin ligation and protein degradation. Alternatively spliced transcript variants encoding multiple isoforms have been observed for this gene. [provided by RefSeq, Jan 2013] (NCBI Entrez Gene Database, 112950)
Link: http://www.ncbi.nlm.nih.gov/gene/112950
